Organism: Xenopus tropicalis
Source: Alliance of Genome Resources disease annotations
Evidence codes: IEA electronic annotation

Associated genes (2):
- gpc3 (glypican 3): marker via orthology, IEA based on GPC3 (Hsa)
- smarcb1 (SWI/SNF related BAF chromatin remodeling complex subunit B1): implicated via orthology, IEA based on Smarcb1 (Mmu), Snr1 (Dme)

Disease: atypical teratoid rhabdoid tumor
A brain cancer that is usually located in the brain, but can occur anywhere in the central nervous system.
Identifier: DOID:2129
Synonyms: ATRT; atypical teratoid/rhabdoid tumour; atypical teratoid tumor; rhabdoid tumor of the CNS; rhabdoid tumour of the CNS
Parent terms: is a brain cancer; is a teratoma; is a rhabdoid cancer
